# ZBTB18 (zinc finger and BTB domain containing 18)

Organism: Homo sapiens
Source: ChEA3 tissue library, urinary
Content: genes co-expressed with the factor in samples of this tissue

Co-expressed genes (300):
DNAJC6, TRPC1, ANKRD13C, CDC42P6, PRKAA2, PDCD6IPP1, FAM133DP, NR2E1, RAB6D, RP11-512F24.1, SYN2, RP11-457K10.2, MSL2, SEC63P1, RP11-52I18.1, AC011242.5, HSP90AA5P, SSX5, AC009487.6, CUL3, SLITRK3, RP11-344P13.3, ZEB2P1, RPL7P14, RP11-548K12.1,
RP11-673E1.3, ERC2, PNPT1P1, RAC1P2, RAB6C, RP4-682C21.2, ATF2, RP11-548H18.2, RGPD3, SPATA2P1, HIPK1, PRKAR1AP1, AKR1B10P2, EMBP1, RP4-592A1.2, WDR35, PPARGC1A, SNX25P1, MTND1P16, AKT3, SLC31A1P1, MTCO1P53, SERBP1P3, DRC5, SSX7,
PAQR9, SCB-64M4.1, TAPT1, CR1L, PSMD8P1, HSPD1P5, EIF1AXP1, NECTIN3, RP11-472B18.1, AC064850.4, RP11-134F2.8, LRRC63, ASS1P2, IPO8P1, MTCO1P22, ACADL, RPL7P11, OR7E162P, PKP4, GRID1, EIF2S2P4, FMO6P, CYCSP52, TEC, RP11-275F13.3,
HNRNPA3P6, QRFPR, POLR2MP1, RP11-488L18.3, AC007899.3, HSP90AB3P, DIPK1C, RP11-157L3.11, RP11-168J18.6, RPL23AP35, SULT1C3, IL5RA, BATF3, NECTIN4-AS1, OSBPL6, AC016712.2, RP11-177C12.4, PHKA1P1, UBE2D3P2, AC012066.1, THAP12P9, HSPD1P1, RP11-181C21.4, RP11-668G10.2, RP11-603J24.9,
RP5-837I24.1, CTB-52I2.4, CYLC2, GSTM5P1, PPEF1, MTCO1P21, OR7A17, TCF24, EEF1A1P12, MCEE, DYNC1LI1, EPB41, HNRNPA3P1, AC009506.2, SC22CB-1E7.1, RPL5P8, RPL4P4, RP11-402J7.2, YWHAEP5, RP11-91J3.1, RCVRN, FAM180B, NSRP1P1, BZW1P1, NACA3P,
RP11-330H6.5, DNM3, RP11-386I14.2, GPX6, PDIA3P1, RPL7P16, RUNDC3B, AGPS, GYPA, C10orf71, SSX13P, RP11-641C17.1, RP5-862P8.2, ATG3, ZKSCAN4, RP1-130L23.1, SATB2, RP11-173A6.2, RBBP5, CHUK, PRMT9, YBX1P1, BNIP3P1, EIF4BP7, RP11-64K7.1,
EXOC8, OSBPL9, RP11-674I16.1, CAMK1, C10orf53, RP4-635E18.9, CCT6A2P, PPP1R1C, RP11-440K22.1, GOLGA6L7, COX20P2, RGPD1, PFN1P1, BCAS2P2, AC104651.2, HNRNPA3P15, CCR9, RP11-1109M24.14, RPL36AP15, RP11-480I12.2, USP9YP21, PTMAP8, RPS7P4, GOT2P2, EEF1A1P38,
RP11-364L4.1, HSP90AB2P, WWP1P1, POU4F2, KRT8P24, ARPC3P2, RPL30P2, EEF1A1P29, NUDT4B, NUDT4P2, LY6G6E, RP11-350E12.5, FAM216B, AC009413.2, SAP30, AC007238.1, PIGK, XYLB, RP3-393P12.1, PTGES3P1, ISCA1P1, RP11-85G20.2, FASLG, HSPA9P1, LGMNP1,
SHISAL2B, ENTR1P2, EEF1A1P7, KRT26, LYSMD1, RP11-555H23.1, HMGB3P6, RP11-488L18.1, RP11-325P15.2, CDKL2, ATG4C, PPP2R5A, AC125238.2, RP1-319M7.2, AC022182.2, FTH1P1, RP11-472F19.1, ABCF2P1, GAPDHP51, XXBAC-B444P24.10, ATP5MGL, RP11-356M20.1, AL138479.3, AC105399.2, EEF1A1P17,
MED28P3, HSP90AA6P, HSPD1P3, BTBD6P1, GRK6P1, OSBPL11, RPS4XP20, KLHL32, NUS1P1, CTC-281F24.2, RPS19P1, TIMM8AP1, RP11-54O7.10, RP11-618P17.4, RP5-864K19.6, RP11-163G10.2, ELL2P1, UQCRBP2, PAX5, RPL36AP21, RP4-791C19.1, RP11-110J1.2, RP5-966M1.4, FBXO40, MTND5P12,
CTC-448F2.3, TLK1P1, RP11-296O14.2, HNRNPH1P2, IMMTP1, NDUFB5P1, RPL4P3, API5P2, AC091654.7, GPS2P1, PROK2, GOT2P3, RP11-286H14.4, TREML2, RP11-438L7.3, RP4-764D2.1, CHCHD3P3, ACTG1P17, WAPL, VWA8P1, SBF1P1, RP11-506H20.2, RP11-1012A1.7, EIF3LP2, LIN9,
RP11-51O6.1, RPL5P29, CHRNA2, RP11-1109M24.7, RP11-490K7.1, RP5-1041C10.3, HNRNPA3P5, DHX9P1, AC079305.5, PHOX2A, RBM8B, RP5-1158E12.2, RPS4XP3, GLDCP1, RPEL1, BRD7P2, RPS4XP6, CTC-273B12.7, SERBP1P6, FTH1P2, RP11-567G24.1, EIF4BP6, RP11-430L17.1, HS6ST1P1, RP11-124D2.7
